Organism: Canis lupus familiaris
Source: Gene Ontology annotations
Aspect: molecular function
Evidence codes: IEA electronic annotation

Genes annotated directly (1):
- CFTR (CF transmembrane conductance regulator): enables, IEA

GO term: Sec61 translocon complex binding
Binding to a Sec61 translocon complex.
Identifier: GO:0106138
Parent terms: is a protein-containing complex binding
